# GO0051301 cell division

Organism: Homo sapiens
Source: miEAA, miRWalk GO mature

microRNAs (217):
hsa-let-7a-5p, hsa-let-7b, hsa-let-7b-5p, hsa-let-7c, hsa-let-7c-5p, hsa-let-7d-5p, hsa-let-7e, hsa-let-7e-5p, hsa-let-7f-5p, hsa-let-7g, hsa-let-7g-5p, hsa-let-7i-5p, hsa-miR-1-3p, hsa-miR-100-5p, hsa-miR-101-3p, hsa-miR-103a-3p, hsa-miR-106a-5p, hsa-miR-106b-3p, hsa-miR-106b-5p, hsa-miR-107, hsa-miR-10a-5p, hsa-miR-10b-5p, hsa-miR-1180-3p, hsa-miR-122-5p, hsa-miR-1226-3p,
hsa-miR-1227-3p, hsa-miR-1229-3p, hsa-miR-124-3p, hsa-miR-1250-5p, hsa-miR-125a-5p, hsa-miR-125b-5p, hsa-miR-126-3p, hsa-miR-1260b, hsa-miR-127-3p, hsa-miR-128-3p, hsa-miR-129-5p, hsa-miR-1301-3p, hsa-miR-1303, hsa-miR-130b-3p, hsa-miR-130b-5p, hsa-miR-132-3p, hsa-miR-137-3p, hsa-miR-138-5p, hsa-miR-140-3p, hsa-miR-142-3p, hsa-miR-145-5p, hsa-miR-146a-5p, hsa-miR-148a-3p, hsa-miR-148b-3p, hsa-miR-149-5p,
hsa-miR-151a-3p, hsa-miR-155-5p, hsa-miR-15a-5p, hsa-miR-15b-5p, hsa-miR-16-1-3p, hsa-miR-16-5p, hsa-miR-17-3p, hsa-miR-17-5p, hsa-miR-181a-5p, hsa-miR-181b-5p, hsa-miR-181d-5p, hsa-miR-182-5p, hsa-miR-183-5p, hsa-miR-185-5p, hsa-miR-186-5p, hsa-miR-187-3p, hsa-miR-188-5p, hsa-miR-18a-3p, hsa-miR-18a-5p, hsa-miR-18b-5p, hsa-miR-191-5p, hsa-miR-192-5p, hsa-miR-193a-3p, hsa-miR-193b-3p, hsa-miR-195-5p,
hsa-miR-196a-5p, hsa-miR-196b-5p, hsa-miR-197-3p, hsa-miR-198, hsa-miR-19a-3p, hsa-miR-19b-1-5p, hsa-miR-19b-3p, hsa-miR-200a-3p, hsa-miR-200b-3p, hsa-miR-200c-3p, hsa-miR-203a-3p, hsa-miR-204-5p, hsa-miR-205-5p, hsa-miR-206, hsa-miR-20a-5p, hsa-miR-21-5p, hsa-miR-210-3p, hsa-miR-212-3p, hsa-miR-215-5p, hsa-miR-218-5p, hsa-miR-22-3p, hsa-miR-22-5p, hsa-miR-221-3p, hsa-miR-222-3p, hsa-miR-23a-3p,
hsa-miR-23b-3p, hsa-miR-24-3p, hsa-miR-25-3p, hsa-miR-26a-2-3p, hsa-miR-26a-5p, hsa-miR-26b-3p, hsa-miR-26b-5p, hsa-miR-27a-3p, hsa-miR-27b-3p, hsa-miR-28-5p, hsa-miR-296-3p, hsa-miR-296-5p, hsa-miR-29a-3p, hsa-miR-29b-3p, hsa-miR-29c-3p, hsa-miR-301a-3p, hsa-miR-302a-3p, hsa-miR-302b-3p, hsa-miR-302c-3p, hsa-miR-302d-3p, hsa-miR-30a-3p, hsa-miR-30a-5p, hsa-miR-30b-5p, hsa-miR-30c-5p, hsa-miR-30d-5p,
hsa-miR-30e-5p, hsa-mir-31, hsa-miR-31-3p, hsa-miR-31-5p, hsa-miR-3131, hsa-miR-3196, hsa-miR-32-5p, hsa-miR-320a-3p, hsa-miR-320b, hsa-miR-320c, hsa-miR-324-3p, hsa-miR-324-5p, hsa-miR-326, hsa-miR-328-3p, hsa-miR-330-3p, hsa-miR-331-3p, hsa-miR-335-5p, hsa-miR-338-3p, hsa-miR-339-5p, hsa-miR-33a-5p, hsa-miR-340-5p, hsa-miR-342-3p, hsa-miR-342-5p, hsa-miR-346, hsa-miR-34a-5p,
hsa-miR-34b-3p, hsa-miR-34b-5p, hsa-miR-34c-5p, hsa-miR-361-3p, hsa-miR-361-5p, hsa-miR-3620-3p, hsa-miR-365a-3p, hsa-miR-370-3p, hsa-miR-372-3p, hsa-miR-373-3p, hsa-miR-374b-5p, hsa-miR-375-3p, hsa-miR-376a-3p, hsa-miR-378a-3p, hsa-miR-3934-5p, hsa-miR-421, hsa-miR-423-3p, hsa-miR-423-5p, hsa-miR-424-5p, hsa-miR-425-5p, hsa-miR-449a, hsa-miR-449b-5p, hsa-miR-450a-1-3p, hsa-miR-451a, hsa-miR-455-3p,
hsa-miR-484, hsa-miR-500a-3p, hsa-miR-501-5p, hsa-miR-502-5p, hsa-miR-503-5p, hsa-miR-505-3p, hsa-miR-505-5p, hsa-miR-520b-3p, hsa-miR-542-3p, hsa-miR-551b-3p, hsa-miR-590-3p, hsa-miR-595, hsa-miR-615-3p, hsa-miR-628-3p, hsa-miR-652-3p, hsa-miR-663a, hsa-miR-671-5p, hsa-miR-675-5p, hsa-miR-7-5p, hsa-miR-708-5p, hsa-miR-744-3p, hsa-miR-744-5p, hsa-miR-760, hsa-miR-766-3p, hsa-miR-769-3p,
hsa-miR-769-5p, hsa-miR-877-3p, hsa-miR-877-5p, hsa-miR-885-5p, hsa-miR-9-5p, hsa-miR-92a-1-5p, hsa-miR-92a-3p, hsa-miR-92b-3p, hsa-miR-92b-5p, hsa-miR-93-3p, hsa-miR-93-5p, hsa-miR-935, hsa-miR-940, hsa-miR-941, hsa-miR-96-5p, hsa-miR-98-5p, hsa-miR-99a-5p
